Organism: Homo sapiens
Source: miEAA, NPInter mature

microRNAs (36):
- hsa-miR-195-3p
- hsa-miR-503-3p
- hsa-miR-214-5p
- hsa-miR-3166
- hsa-miR-4293
- hsa-miR-326
- hsa-miR-1273c
- hsa-miR-15b-5p
- hsa-miR-520a-3p
- hsa-miR-1323
- hsa-miR-423-3p
- hsa-miR-143-3p
- hsa-miR-525-3p
- hsa-miR-3125
- hsa-miR-146b-3p
- hsa-miR-455-3p
- hsa-miR-147a
- hsa-miR-573
- hsa-miR-16-1-3p
- hsa-miR-338-3p
- hsa-miR-497-3p
- hsa-miR-146a-3p
- hsa-miR-330-3p
- hsa-miR-548k
- hsa-miR-3184-5p
- hsa-miR-331-3p
- hsa-miR-216a-3p
- hsa-miR-103a-2-5p
- hsa-miR-198
- hsa-miR-339-5p
- hsa-miR-644a
- hsa-miR-485-3p
- hsa-miR-3176
- hsa-miR-548o-3p
- hsa-miR-424-5p
- hsa-miR-498-5p

microRNA set: RIC8A
